# retinitis pigmentosa 54

Organism: Homo sapiens
Source: Rat Genome Database disease ontology annotations
Evidence codes: IAGP association of genotype and phenotype; ISS sequence or structural similarity

A retinitis pigmentosa that has material basis in mutation in the C2ORF71 gene on chromosome 2p23.

Genes annotated directly (1):
- PCARE (photoreceptor cilium actin regulator): IAGP from ClinVar; IAGP from OMIM; IAGP from ClinVar PMID:20398884; 5 more

Identifier: DOID:0110364
Synonyms: C2ORF71 & PCARE-RELATED DISORDERS; PCARE-RELATED DISORDERS; Rod-cone dysplasia 4; RP54
Parent terms: is a retinitis pigmentosa
